GOBP_MAINTENANCE_OF_GASTROINTESTINAL_EPITHELIUM
Mus musculus, MSigDB 2026.2.Mm, GO biological process

maintenance of gastrointestinal epithelium

Exact source: GO:0030277

Members (27):
Ahr, Arnt, Cracd, Hspb1, Htr4, Il10ra, Il17a, Inava, Muc13, Muc2, Muc4, Neurod1, Nod2, Pbld1, Pbld2, Rbp4, Slc22a21, Slc22a5, Sox9, Strap, Tff1, Tff2, Tff3, Tlr4, Tlr9,
Vsig1, Zfp830
